CORUM
Organism: Homo sapiens
Source: Enrichr
Each entry lists subunits of a protein complex or assembly.

CUL4A, CHEK1 (Ubiquitin E3 ligase (CHEK1, CUL4A) (human))
CRY1, CUL1, FBXL3, SKP1 (Ubiquitin E3 ligase (CRY1, SKP1A, CUL1, FBXL3) (human))
CRY2, CUL1, FBXL3, SKP1 (Ubiquitin E3 ligase (CRY2, SKP1A, CUL1, FBXL3) (human))
GPS1, CUL3, CUL2, CUL1, COPS8, SKP1, RBX1, SKP2 (Ubiquitin E3 ligase (CSN1, CSN8, HRT1, SKP1, SKP2, CUL1, CUL2, CUL3) (human))
CUL1, RBX1, SKP1 (Ubiquitin E3 ligase (CUL1, RBX1, SKP1A) (human))
CUL4A, DDB1, RBX1 (Ubiquitin E3 ligase (DDB1, CUL4A, RBX1) (human))
CUL4B, DDB2, CUL4A, DDB1, RBX1 (Ubiquitin E3 ligase (DDB1, DDB2, CUL4A, CUL4B, RBX1) (human))
CUL4A, DDB1, DET1, COP1, RBX1 (Ubiquitin E3 ligase (DET1, DDB1, CUL4A, RBX1, COP1) (human))
FBH1, CUL1, RBX1, SKP1 (Ubiquitin E3 ligase (FBXO18, SKP1A, CUL1, RBX1) (human))
CUL1, RBX1, SKP1, FBXO31 (Ubiquitin E3 ligase (FBXO31, SKP1A, CUL1, RBX1) (human))
FBXW11, CUL1, RBX1, SKP1 (Ubiquitin E3 ligase (FBXW11, SKP1A, CUL1, RBX1) (human))
FBXW7, CUL1, RBX1, SKP1 (Ubiquitin E3 ligase (FBXW7, CUL1, SKP1A, RBX1) (human))
GLMN, FBXW8, SKP1, RBX1 (Ubiquitin E3 ligase (GLMN, FBXW8, SKP1A, RBX1) (human))
MACROH2A1, CUL3, SPOP (Ubiquitin E3 ligase (H2AFY, SPOP, CUL3) (human))
NFKBIA, FBXW11, CUL1, BTRC, SKP1 (Ubiquitin E3 ligase (NFKBIA, FBXW11, BTRC, CUL1, SKP1A) (human))
ZC3HC1, CUL1, RBX1, SKP1 (Ubiquitin E3 ligase (NIPA, SKP1A, CUL1, RBX1) (human))
SIAH1, TBL1X, LOC644877, SKP1 (Ubiquitin E3 ligase (SIAH1, SIP, SKP1A, TBL1X) (human))
CUL1, BTRC, SKP1 (Ubiquitin E3 ligase (SKP1A, BTRC, CUL1) (human))
CUL1, SKP1, FBXW2 (Ubiquitin E3 ligase (SKP1A, FBXW2, CUL1) (human))
CUL7, FBXW8, RBX1, SKP1 (Ubiquitin E3 ligase (SKP1A, FBXW8, CUL7, RBX1) (human))
CUL1, SKP1, SKP2 (Ubiquitin E3 ligase (SKP1A, SKP2, CUL1) (human))
CKS1B, CUL1, RBX1, SKP1, SKP2 (Ubiquitin E3 ligase (SKP1A, SKP2, CUL1, CKS1B, RBX1) (human))
CUL1, RBX1, SKP1, SKP2 (Ubiquitin E3 ligase (SKP1A, SKP2, CUL1, RBX1) (human))
SMAD3, CUL1, BTRC, RBX1, SKP1 (Ubiquitin E3 ligase (SMAD3, BTRC, CUL1, SKP1A, RBX1) (human))
DAXX, CUL3, SPOP (Ubiquitin E3 ligase (SPOP, DAXX, CUL3) (human))
RIGI, TRIM25 (Ubiquitin E3 ligase (TRIM25, DDX58) (human))
UBAC1, RNF123 (Ubiquitin E3 ligase (UBADC1, RNF123) (human))
CUL2, VHL, ELOB, ELOC (Ubiquitin E3 ligase (VHL, TCEB1, TCEB2, CUL2) (human))
WSB1, CUL5, ELOB, ELOC, RBX1 (Ubiquitin E3 ligase (WSB1, TCEB1, TCEB2, CUL5, RBX1) (human))
TRAF6, UBE2V1, LOC646626, TAB2, MALT1 (Ubiquitin ligase complex (TRAF6, TAB2, MALT1, UEV1A, BCL10) (human))
UBE2V2, UBE2N (Ubiquitin-protein-ligase (UBE2N, UBE2V2/MMS2) (human))
UPF2, UPF1, UPF3A (Upf complex (UPF1, UPF2, UPF3a) (human))
UPF2, UPF1, UPF3B (Upf complex (UPF1, UPF2, UPF3b) (human))
LIN7A, PALS2 (VAM1-VELI1 complex (human))
CITED1, CITED2, STAT3, CITED4, APEX1, HIF1A (VEGF transcriptional complex (human))
NRP1, KDR, VEGFA (VEGFA(165)-KDR-NRP1 complex (human))
PSMC3, VHL, HIF1A (VHL-TBP1-HIF1A complex (human))
VHL, ELOB, ELOC (VHL-TCEB1-TCEB2 complex (human))
USP33, VHL, ELOB, ELOC (VHL-VDU1-TCEB1-TCEB2 complex (human))
LOC731751, XRCC5, XRCC6, HDLBP (Vigilin-DNA-PK-Ku antigen complex (human))
